HUH1
Homo sapiens, Harmonizome dataset CCLE Cell Line Gene CNV Profiles

cell line derived from liver (Cancer Cell Line Encyclopedia)

Set type: cell line
Association: gene-cell line associations by copy number variation of gene across cell lines
Measurement: copy number variation by microarray

High copy number (1105):
LINC01281 MPC1L MID1IP1 H2AP MED14 ATP6AP2 CXorf38 SRPX TMEM47 MYOC MIR221 MIR222 EFHC2 DAZAP2 SMAGP BIN2 BCOR DACH2 PRRG1 TAB3 FTHL17 FAM47A PPP1R2C POU6F1 SLC4A8
VAMP4 POF1B ZNF674-AS1 ZNF674 ZNF711 IL1RAPL1 SATL1 APOOL TSPAN7 IFFO2 FASLG PTH2R GYPC CELA1 GALNT6 IDH1-AS1 IDH1 PIKFYVE CPS1-IT1 MYL1 RPE MAP2 ACADL UNC80 KANSL1L
CCNYL1 MIR4775 FZD5 PLEKHM3 USH2A ALAS2 APEX2 CRYGB CRYGC CRYGD CRYGA LOC100507443 LANCL1 CPS1 METTL21A CREB1 NR4A2 CDK5R2 PDZK1 WNT6 WNT10A CHPF MIR3132 ASIC4 MIR4268
ZNF182 ZNF630 CD160 DES GMPPA SPEG ABCB6 GPHRA MIR3130-1 CPO MDH1B MIR3130-2 FASTKD2 LOC200726 DYTN PABPC5 GRAP CYP27A1 PRKAG3 RBM8A NUDT17 GNRHR2 POLR3C PEX11B PIAS3
ANKRD35 MAGEB16 GPD2 MIR3131 CHRFAM7A CRYBA2 CFAP65 IHH LOC100129175 FEV LINC00608 MIR375 OTC ITGA10 NHEJ1 SLC23A3 DNPEP EEF1B2 SNORA41 SNORD51 CMKLR2 NDUFS1 INO80D ZDBF2 MIR4776-2
MIR4776-1 TMEM198 SLC4A3 ATG9A POLR3GL ANKRD34A LIX1L ZFAND2B RETREG2 CNPPD1 NR0B1 EPN2 MIR2355 ADAM23 KLF7 CNOT9 MARCHF7 CD302 RESP18 LOC100144595 LOC100130451 CARF RPRM TTLL4 STK36
RNF25 PLCD4 ZNF142 BCS1L BARD1 LINC01963 CYP20A1 GRIA3 FMO1 FMO2 CXCR1 ICOS WDSUB1 RPGR MREG GPBAR1 AAMP PNKD CATIP TMBIM1 ARPC2 MIR153-1 STK16 DNAJB2 GLB1L
ANKZF1 PTPRN TUBA4A TUBA4B GCSHP3 ERMN OBSL1 IKZF2 INHA STK11IP ACVR1C MAOA MSN KRABD4 KCNJ3 LOC728989 GPR34 GPR82 NYX SLC11A1 VIL1 CTDSP1 MIR26B USP37 CD28
CTLA4 TOP1P1 TMEM169 MARCHF4 FMO4 XRCC5 PECR DUSP21 TBR1 RAPH1 ABI2 PSMD14 MIR4785 BAZ2B WDR12 GCG DPP4 IFIH1 FAP GCA CXCR2 SLC4A10 ABCA12 FN1 SMARCAL1
RNF115 LINC00607 CXCR2P1 RUFY4 GALNT5 CYTIP VWC2L-IT1 ACVR1 GK TASL TSIX MACF1 TNP1 IGFBP2 RPL37A IGFBP5 USP9X LOC100132831 DDX3X NRP2 TANC1 NBEAL1 B3GALT1 DIPK2B MAGEB2
MAGEB3 MAGEB1 MAGEB4 TANK MAOB NDP EPHA4 HYDIN2 ATIC SSX6P DAPL1 KCNH7 VWC2L CCDC148-AS1 ANKAR LINC02915 CASK TNS1 PLA2R1 GRAPL NTS PRRC2C INPP1 NEMP2 UPP2
GLS MFSD6 FUNDC1 MIR548F2 OSGEPL1 ORMDL1 PMS1 ASNSD1 SLC40A1 AFF2 TSLIG3B SPRED1 RASGRP1 LINC02694 JMJD7 PLA2G4B JMJD7-PLA2G4B STAT1 XIRP2 ATP2B1-AS1 CCDC148 CHIC1 TEX35 MIR4424 C1orf220
GALNT13 PKP4 NABP1 STAT4 SCN7A ALX1 FAM117B NBDY KLHL41 BBS5 FASTKD1 RLIG1 ZC3H11D KITLG CEP290 TMTC3 ITGB6 RBMS1 PLA2G4D PLA2G4E RALGPS2 RASSF9 MIR4310 EHD4 MAPKBP1
SYTL5 ORC2 FZD7 NIF3L1 SUMO1 KNSTRN PHGR1 DISP2 HIBCH GPR176 CCDC9B POC1B-GALNT4 GALNT4 ATP2B1 ANKRD63 MRPL42P5 SRP14 AKAP19 RPUSD2 EIF2AK4 FIGN TMCO5A WDR75 SPECC1 AKAP10
CAVIN2 PCGEM1 EOLA2-DT TTC21B-AS1 LOC100506124 TTC21B SCN1A TSPAN19 LRRIQ1 MSTN CERS6 PIWIL1 NAB1 MIR4774 CFAP210 PHOSPHO2 PPIG CERS6-AS1 DHRS9 KCTD18 CFAP47 ITPKA SFSWAP COL3A1 MIR3606
MIR1245A MIR1245B MIR627 ALDH3A1 TMEM87A LTK TYRO3 IVD MIR626 CHST14 BAHD1 MGA SPTBN5 CLK1 PPIL3 KLHL4 SNORD70 FAM47B CASP8 FLACC1 FZD10 FZD10-AS1 LOC100190940 PAK6-AS1 BUB1B
PAK6 GRB14 BMF OIP5 OIP5-AS1 CHP1 PLCB2 NDUFAF1 NUSAP1 EXD1 PNMA3 PNMA5 STK39 MAGEA6 CSAG1 MAGEA12 MAGEA3 TMEFF2 UBR1 CDAN1 TTBK2 MYO1B EOLA2 HAUS2 LRRC57
SLC6A15 NHSL2 SLC47A2 DIRC3 ALDH3A2 RTF1 SNORD11 SNORD11B CSRNP3 LOC728084 SPC25 NOSTRIN G6PC2 SGO2 AOX1 ABCB11 CHST7 SACK1G MMP17 KDM6A SPATS2L MAGEA11 LOC100507140 DIRC1 BZW1
GANC AOX2P SCN3A CAPN3 VPS39 MKRN9P MIR3129 PLA2G4F RPAP1 GALNT3 ULK2 TMEM237 CASP10 ALS2 STRADB TRAK2 THBS1 SNORA70F SRP14-DT PUS1 DDX51 NOC4L SLC38A11 TGM7 ZSCAN29
LCMT2 MAPDA TGM5 EPB42 CCNDBP1 TMEM62 NSDHL GABRQ CETN2 SNAP23 TUBGCP4 ZNF106 CSNK1A1P1 STARD9 LINC01257 RAN NOP58 STX2 LRP2 SLC9A7 RIMBP2 RP2 LINC01545 PRPSAP2 BLOC1S6
KLHL23 PHOSPHO2-KLHL23 SLC5A10 SLC47A1 CFLAR-AS1 MPP4 CDK15 CFLAR NDUFB3 ICA1L SCN9A EIF3J EIF3J-DT CTDSPL2 FBXW10 TVP23B CTAG2 HYCC2 EPN2-AS1 EPN2-IT1 LOC100130238 SNORA49 ULK1 EP400P1 EP400
GALNT9 KATNBL1 TFPI ELL3 GJD2 ZFP92 CD320 MIR4510 DUOX1 DUOXA1 DUOXA2 DPH6-DT SHF TP53BP1 LOC145845 KNL1 SERF2 MIR1282 SERINC4 HYPK MFAP1 SERF2-C15ORF63 RNF112 SATB2-AS1 MAIP1
TYW5 C2orf69 MIR147B COXFA4L3 SLC30A4 FTCDNL1 HMGN2P46 TERB2 FSIP1 CATSPERT RASAL2 COL5A2 RAD51-AS1 C2orf80 B9D1 MIR1180 MFAP4 MAPK7 GCHFR RMDN3 DNAJC17 C15orf62 SSB METTL5 MTCP1
CMC4 FUNDC2 BRCC3 ZNF286B PATL2 B2M GAB3 SNORA56 DKC1 SNORA36A MIR664B F8 SMIM9 EMC7 PGBD4 GOLM2 SPG11 ZFYVE19 ZNF185 CCDC32 POC1B PDIA3 LPCAT4 NUTM1 EMC4
NOP10 SLC28A2 SLC12A6 DUSP6 TRIM16L LINC01124 SP5 E2F7 MORN3 ORAI1 ADGRD1 ZNF275 MAGEA1 AVEN MEIS2 CHRM5 SCN2A MAP1A MIR211 MTMR10 FAN1 MAGEA8 PIN4P1 WDR76 SETD1B
LINC01089 HPD RHOF CLIC2 RAB39B SATB2 TMCO5B GATM AFG2B KLF13 LOC283710 JADE3 RGN RAD51 CCDC59 MIR561 CLLU1-AS1 CLLU1 UBR3 BTG1 NDUFA12 TRPM1 MIR3942 SPIN2A TRIM69
MPP1 CALCRL PPP1R14D CATSPER2P1 ANP32AP1 ZNF770 AQR GORASP2 GAD1 CSRP2 ZDHHC17 DYNLT3 XK CYBB TMEM120B ACTC1 CDIN1 SQOR ZSWIM2 HERC2P10 PSMD9 BCL7A CFAP251 OTUD7A UBA1
INE1 USP11 CDK16 RBM10 NDUFB11 KRT19P2 MIR492 PLEKHG7 RNF34 DCAF17 METTL8 INO80 METTL25 LINC01619 NUP35 DUSP19 COBLL1 OAS3 OAS2 RHOV DLL4 BBS10 OSBPL8 SPACA5B TLK1
MYO3B DNAJC10 FRZB NCKAP1 OAS1 PGAP1 RPH3A GREM1 MIR617 FRMD5 GOLGA8B SCN8A FIGNL2 ACVRL1 MIR548F5 C2orf66 MGAT4C CCDC150 LOC100130452 CAMKK2 ANAPC5 CYBRD1 KDM2B TBX5 TBX5-AS1
NR2C1 FGD6 ANKRD33 SPINT1 VPS18 PLBD2 CHAC1 LHX5 MUCL1 SDSL SDS SPACA5 DCN CWC22 MLXIP TAMALIN ATG101 ACVR1B NR4A1 LIN7A MIR618 MYF5 MYF6 MRPL42 UBE2N
STK17B FAM171B ZNF804A VBP1 GTF3C3 MIR4437 NAV3 P2RX4 GULP1 RBM19 OR6C3 TBX3 VEZT OR6C75 MIR331 MIR3685 TMEM233 SLC25A12 DYNC1I2 CHRNA1 MARS2 GLIPR1L1 GLIPR1L2 CFAP73 SLC8B1
DDX54 RITA1 DRC10 TPCN1 DTX1 MIR5700 ZC3H15 CEP83-DT MOB4 HSPD1 HSPE1-MOB4 HSPE1 COQ10B SF3B1 P2RX7 GLYCAM1 DCD LACRT LUM MIR1258 KERA MIR1252 DNAH7 EEA1 METAP1D
PHLDA1 DUOX2 KRT80 SCG5 PTPRQ SOCS2-AS1 SOCS2 MAGEE2 TTC3P1 HUWE1 PAWR NEUROD1 ITGA4 DGAT2L6 OTUD6A MIR676 AWAT2 NOS1 OR6C65 PPFIA2 OR6C1 PRKAB1 HSPB8 LINC00934 WIPF1
OR6C76 OR6C2 RFTN2 CAPS2 RASAL1 FMN1 HNF1A-AS1 PPIP5K1 HNF1A VSIG10 TMCC3 USP44 OASL C12orf43 KRT73 TESPA1 NEUROD4 CCER1 LINC00615 OR2AP1 LANCL3 TMT1B PPP1R1A PDE1B OR10P1
RAPGEF4-AS1 SSX3 SSX1 SLC39A10 HAT1 DLX1 DLX2 PEBP1 LINC02874 MIR4699 NAP1L1 DPH6 PPP1R1C ITPRID2 ACSS3 ITGA6 ITGAV CRADD OTOGL LY75 ACADS KSR2 HECW2 PLXNC1 LY75-CD302
CEP83 OR9K2 OR6C74 OR6C6 OR6C70 OR6C68 SUDS3 MIR1178 MIR933 ATP5MC3 GPR155 RFC5 WSB2 BOLL GTSF1 EPYC CHN1 PLCL1 KCNC2 PDK1 MIR4472-2 KRT2 KRT72 DNAJC14 TMEM198B
ORMDL2 SARNP GDF11 CD63 RDH5 MMP19 NCKAP1L FKBP7 PJVK PRKRA TTN TTN-AS1 CCDC141 NTN4 FSIP2 ANKRD44 BICDL1 CTXN2 MIR620 FBXO21 TESC ATXN7L3B LNPK METAP2 CERKL
EDA MIR4700 UNC119B ATP5MC2 MAP1LC3B2 EVX2 OR10A7 CIT PA2G4 ZC3H10 RPL41 MLEC CABP1 OR6C4 LINC00173 SRRM4 SCRN3 CIRSR SP9 LINC01305 PPP1R12A CALCOCO1 LINC00592 HOXD13 KRR1
GLIPR1 SP3 ATF2 SPRING1 KRT74 KRT71 RNFT2 KRT3 KRT1 SPPL3 MIR4498 RAB35 KRT4 KRT77 KRT82 LINC01116 MIR1246 HRK KRT75 PMEL CDK2 DGKA RPS26 ZNF740 PYM1
PLEKHA3 RBM45 RAB5B IKZF4 SUOX KRT79 KRT78 OSBPL6 POP5 SLC24A5 MYEF2 KRT7 LOC100507377 ESPL1 CHM FAM47C ZDHHC15 ATF7 IGBP1 LOC100652999 NPFF NBPF11 IFT70A KRT86 LINC01465
MIRLET7I IFT70B SYT1 MON2 ABCB7 MED13L OLA1 HOXC9 HOXC8 HOXC6 MIR196A2 HNRNPA1 LOC100240735 HOXC13-AS NFE2 HOTAIR LOC100240734 HOXC11 HOXC10 HOXC13 HOXC12 LINC02381 HOXD12 HOXD11 KRT76
HOXD9 HOXD10 MIR148B GPR84 CDCA7 CBX5 MIR3198-2 SMUG1 KRT81 KRT6B KRT6A KRT5 SLC61A1 ITGA7 BLOC1S1 BLOC1S1-RDH5 CPXCR1 MYG1 PFDN5 SPANXA2-OT1 DIAPH2 RAPGEF4 CSAD ITGB7 RPLP0
GCN1 AVPR1A MTX2 DAP3 UBE2E3 MSTO2P METTL13 CNPY2 KRT8 HOXD4 HOXD1 HOXD3 MIR10B HAGLR HOXD8 HOXD-AS2 IRS4 KRT18 MIR615 FLJ12825 HOXC5 HOXC4 COPZ1 ZNF385A ITGA5
MAP3K20-AS1 KRT6C MIR214 DNM3OS MIR3120 MIR199A2 RARG SUCO AAAS LOC643339 PXN-AS1 PXN RNF10 TAOK3 NUDT4 KRT84 PHF8 SLC39A5 IL23A PAN2 APOF STAT2 TARBP2 AMHR2 PRR13
MAP3K12 PCBP2 ESYT1 MYL6 MYL6B

Low copy number (512):
LOC100507156, COL4A3, MXRA5, MIR4770, TMEM132B, PDE6B, ABL2, ZNF140, ZNF84, MCU, TIGIT, MIR568, LINC01546, PDPN, ARID1A, SCN4A, LRCOL1, P2RX2, USP43, ZNF26, HADH, CYP2U1, ZNF10, GGT3P, TCTN2,
ZBTB20-AS1, LOXL2, FBRSL1, KCNS3, MTRFR, CDK2AP1, KMT5A, RILPL2, TMED2, DDX55, RILPL1, MIR3908, SNRNP35, ARSL, ARSD, LOC389906, ARSH, BORCS5, COMMD10, ZNF605, LINC01097, LINC01096, NKX3-2, MIR5091, BOD1L1,
C1QTNF7, CPEB2, ZNF268, FAS-AS1, FAS, MYOF, LOC100507091, PITPNM2, OGFOD2, ARL6IP4, MIR4304, EIF2B1, MPHOSPH9, ATP6V0A2, ZFYVE28, MIDEAS, PRKX, ASCC1, CLIP1, CLIP1-AS1, CCDC62, HCAR1, HCAR3, DENR, HIP1R,
VPS33A, IL31, ABCB9, VPS37B, DIABLO, B3GNT4, HCAR2, NFKB1, LINC01085, ZBED11, CLRN2, CD38, MED28, FGFBP2, TAPT1, FGFBP1, DCAF16, TAPT1-AS1, CC2D2A, CPEB2-DT, LAP3, POM121, PGAM5, LEF1, GTF2H3,
SBNO1, LINC00943, HSP90AB2P, RAB28, BHLHE41, SSPN, DHX37, UBC, MIR5188, AACS, NCAPG, RASSF8-AS1, MIR4302, BST1, MIR3612, ZCCHC8, RSRC2, LRRC43, KNTC1, FAM184B, QDPR, FBXL5, KCNG2, VCX3A, ACTA2,
NLGN4X, CCDC92, LINC00939, LINC00944, LOC440117, LOC100128554, SLC15A4, PXMP2, ANKLE2, ADAMTS12, TMPRSS2, ITPR2, ZNF664, RFLNA, GOLGA3, RASSF8, HLA-DRB5, LINC00507, DNAH10, ARSF, CHFR, ZNF705A, VCX, RBP5, LPCAT3,
DPPA3, C1RL, C1S, GDF3, C1R, C1RL-AS1, NANOG, CLSTN3, NANOGNB, CD163, APOBEC1, PEX5, ACSM4, CLEC4C, LETM2, SCARB1, FAM90A1, FAM86FP, CD163L1, FAM66C, NECAP1, CLEC4A, POU5F1P3, FOXJ2, C3AR1,
LINC02393, ENTPD7, COX15, NSD3, LCORL, PPHLN1, PRICKLE1, ENTPD4, NCOR2, SLC12A1, CLEC6A, SLC2A3, PDE1A, LOC728554, KCNU1, MFAP5, AICDA, GYG2, CLEC4D, CLEC4E, LDB2, PROM1, CLEC2D, RIMKLB, PZP,
PZP2P, LINC00987, LINC00937, A2M-AS1, CLEC7A, CLEC1A, CLEC9A, KLRF1, KLRF2, CLEC2A, CLEC2B, CLEC12B, CLEC12A, CD69, M6PR, PHC1, KLRC4, KLRC3, LOC374443, POLE, LINC00612, MAGOHB, KLRA1P, TAS2R50, TAS2R13,
PRR4, PRH1, TAS2R9, TAS2R7, TAS2R10, TAS2R8, PRH2, TAS2R14, KLRD1, GABARAPL1, KLRK1, KLRC4-KLRK1, STYK1, FRMPD4, CLEC1B, CLECL1, HEATR5B, LMNTD1, KLRB1, A2M, ZNF664-RFLNA, KLRC1, MIR920, RNF122, KLRG1,
DUSP26, A2ML1, MAK16, TTI2, CD99P1, LINC00102, CD99, TAS2R20, YBX3, TAS2R31, BRI3BP, HERC2, UNC5D, GLT1D1, SLC6A8, ZBED1, DHRSX, PPP2CB, UBXN8, OLR1, GSR, RBPMS-AS1, MIR3690, IL3RA, CRLF2,
SLC25A6, CSF2RA, ASMTL-AS1, ASMTL, P2RY8, MRPS14, AKAP17A, ASMT, NRG1-IT3, TLR7, TAS2R46, KIAA0040, TNN, SLC2A14, SCARNA3, TAS2R42, MIR3148, SARAF, MBOAT4, ATP6V1B2, LZTS1, LINC00589, TEX15, INTS10, LPL,
MIR488, TMEM52B, PPP2R3B, LINC00685, GTPBP6, PLCXD1, LZTS1-AS1, RBPMS, MOSPD2, GEMIN8, FANCB, LINC01203, LEPROTL1, TAS2R30, PURG, PRB3, LOC100128993, SH2D4A, SMIM18, DDX12P, DUSP4, ZBTB20, LINC02209, DCTN6, EXTL3,
INTS9, MIR4288, SLC18A1, LOC286114, HCCS, MSL3, MIR4767, MIR4287, ESCO2, MIR3121, CACYBP, XG, EGFL6, CTSB, RAB9A, TRAPPC2, FAM9C, ATXN3L, GS1-600G8.3, FLJ23867, PRB4, PBK, SLCO1C1, TOR1AIP2, LHX4-AS1,
MIR3622B, MIR3622A, CLU, POFUT3, PNOC, FZD3, AMELX, SHOX, ELP3, ACBD6, GLRA2, TCEANC, OFD1, TMSB4X, CEP350, FGFR1, PRG4, ODR4, TPR, OCLM, PTGS2, EDEM3, GS1-279B7.1, IVNS1ABP, LINC01252,
WRN, CHRNA2, RNF2, FBXO16, TRMT1L, TRIM35, ZNF395, SLCO1B7, KIF13B, CCDC25, TAS2R19, BRINP2, XPO7, NPM2, FGF17, DOK2, SFTPC, LGI3, REEP4, PHYHIP, POLR3D, MIR320A, R3HCC1, PIWIL2, TNFRSF10A,
TNFRSF10A-DT, PNMA2, QSOX1, LOC286059, PDC, ADAMDEC1, PDLIM2, SORBS3, C8orf58, GTF2E2, BIN3-IT1, EPHX2, GFRA2, C1orf21, RERGL, MIR4735, NUDT18, HR, DMTN, CHMP7, TNFRSF10D, HMBOX1, TOR1AIP1, NPHS2, ERP27,
RHOBTB2, TNFRSF10B, LOC254896, MIR3974, MANSC1, LOH12CR2, PLA2G4A, CAPZA3, NEFL, PLCZ1, NKX3-1, STC1, NEFM, ADAM7, SLCO1B3, HLA-DRB6, SCARA3, PTK2B, DERA, LINC01699, RGS18, ZFX-AS1, ZFX, SUPT20HL1, SUPT20HL2,
EIF2S3, SMCO3, H4C16, WBP11, H2AJ, SKP1P2, CFH, LINC01242, ASTN1, OXR1, FHIP2B, PAPPA2, NUGGC, NKX2-6, GPM6B, DNAH5, ARHGDIB, ART4, GNRH1, ADRA1A, CXorf58, SAT1, TOR3A, STRAP, BMP1,
EPS8, EGR3, KLHL15, SCARNA23, ARX, C12orf60, PLEKHA5, PPP2R2A, PPP3CC, FDFT1, PDE6H, MGP, KCTD9, LOC100506393, CDCA2, HMCN1, PRDX4, APOO, PTCHD1, FAM163A, EBF2, FAM20B, LMO3, SLCO1B1, GUCY2C,
CLPTM1L, MIR4457, KCNT2, MGST1, DPYSL2, BNIP3L, LHX4, LRP6, DOCK5, PIK3C2G, AEBP2, ANGPTL1
